mmu-miR-6389
Mus musculus, DIANA-TarBase v9

Targets supported by HITS-CLIP (20):
Ccnd3 Smim30 Rbm33 Leprotl1 Fam107b Phf19 Zfp36 Smad7 Plpbp Smarcd2 Celf2 Arih1 Gimap3 Samtor Dhx57 Nrbp1 Oat Rc3h2 Acap2 Zfp800
